chondroitin sulfate binding (GO:0035374)
Mus musculus, miEAA, GO Annotations indirect mature

microRNAs (16):
mmu-miR-466f-3p mmu-miR-6365 mmu-miR-30e-5p mmu-miR-467f mmu-miR-24-3p mmu-miR-425-5p mmu-miR-124-3p mmu-miR-669c-3p mmu-miR-143-3p mmu-miR-544-5p mmu-miR-34b-5p mmu-miR-7b-5p mmu-miR-340-5p mmu-miR-466q mmu-miR-7073-3p mmu-miR-9-5p
